Disease: lateral medullary syndrome
Species: Homo sapiens
Database: Rat Genome Database disease ontology annotations
Description: A brain stem infarction that is characterized by hoarseness, dizziness, nausea, located in the lateral part of the medulla oblongata that develops from a blockage in the posterior inferior cerebellar artery or one of its branches or of the vertebral artery, has symptom vertigo, has symptom ipsilateral cerebellar signs, has symptom contralateral sensory deficits of limbs and torso, has symptom ipsilateral sensory deficits of face, has symptom laryngeal, pharyngeal, and palatal hemiparalysis, has symptom ipsilateral Horner's syndrome.
Identifier: DOID:3522
Synonyms: Dorsolateral Medullary Syndrome; Lateral Bulbar Syndrome; lateral medullary syndromes; Posterior Inferior Cerebellar Artery Syndrome; Vieseaux Wallenberg Syndrome; Wallenberg's Syndrome
Parent terms: is a syndrome; is a brain stem infarction
Evidence codes: EXP inferred from experiment

Genes annotated directly (1):
- FSHB (follicle stimulating hormone subunit beta): EXP from CTD PMID:17344003
